Compound: Atracurium besylate
Species: Homo sapiens
Database: DSigDB
Evidence: approved drug, PubChem bioassay activity

Targets (7):
- NR3C1 (nuclear receptor subfamily 3 group C member 1): Ratio Potency (uM) 1.0609 uM
- CHRNA1 (cholinergic receptor nicotinic alpha 1 subunit)
- CHRNE (cholinergic receptor nicotinic epsilon subunit)
- CHRNG (cholinergic receptor nicotinic gamma subunit)
- AR (androgen receptor): Potency 2.8532 uM
- CHRND (cholinergic receptor nicotinic delta subunit)
- CHRNB1 (cholinergic receptor nicotinic beta 1 subunit)
